Organism: Homo sapiens
Source: Harmonizome

olfactory nerve development: CHD7, NTRK1, SALL1
  The process whose specific outcome is the progression of the olfactory nerve over time, from its formation to the mature structure. The olfactory nerve is a collection of sensory nerve rootlets that extend down from the olfactory bulb to the olfactory mucosa of the upper parts of the nasal cavity. This nerve conducts odor information to the brainstem. (Gene Ontology, GO_0021553)
embryonic skeletal joint development: EXT1, IHH, OSR1, OSR2, WNT9A
  The process, occurring during the embryonic phase, whose specific outcome is the progression of the skeletal joints over time, from formation to mature structure. (Gene Ontology, GO_0072498)
n-acetylmannosamine metabolic process: NAGK, RENBP
  The chemical reactions and pathways involving N-acetylmannosamine, the acetylated derivative of mannosamine, 2-amino-2-deoxymannose. (Gene Ontology, GO_0006051)
sesquiterpenoid metabolic process: AKR1B10, AKR1C3
  The chemical reactions and pathways involving sesquiterpenoid compounds, terpenoids with three isoprene units. (Gene Ontology, GO_0006714)
lateral geniculate nucleus development: CHRNB2
  The progression of the lateral geniculate nucleus over time from its initial formation until its mature state. The lateral geniculate nucleus is the primary processor of visual information received from the retina. (Gene Ontology, GO_0021771)
regulation of lipid binding: PEX19
  Any process that modulates the frequency, rate or extent of lipid binding. (Gene Ontology, GO_1900130)
phytoalexin metabolic process: DDC, TH
  The chemical reactions and pathways involving phytoalexins, any of a range of substances produced by plants as part of their defense response. (Gene Ontology, GO_0052314)
multi-organism metabolic process: ATG16L1, ATG16L2, ATG5, ATG7, SMARCB1, SUPT5H
  A metabolic process - chemical reactions and pathways, including anabolism and catabolism, by which living organisms transform chemical substances - which involves more than one organism. (Gene Ontology, GO_0044033)
lactate oxidation: LDHC
  The chemical reactions and pathways resulting in the conversion of lactate to other compounds, such as pyruvate, with concomitant loss of electrons. (Gene Ontology, GO_0019516)
right lung development: SHH
  The biological process whose specific outcome is the progression of a right lung from an initial condition to its mature state. This process begins with the formation of the right lung and ends with the mature structure. The right lung is the lung which is on the right side of the anterior posterior axis looking from a dorsal to ventral aspect. (Gene Ontology, GO_0060458)
mesangial cell development: ACTA2, FOXC2, NOTCH1, OSR1, PDGFB
  The process whose specific outcome is the progression of a mesangial cell in the kidney over time, from its formation to the mature structure. (Gene Ontology, GO_0072143)
rhombomere 5 development: HOXA1, HOXB1, MAFB
  The process whose specific outcome is the progression of rhombomere 5 over time, from its formation to the mature structure. Rhombomeres are transverse segments of the developing rhombencephalon. Rhombomeres are lineage restricted, express different genes from one another, and adopt different developmental fates. Rhombomeres are numbered in anterior to posterior order. (Gene Ontology, GO_0021571)
udp catabolic process: ENTPD4
  The chemical reactions and pathways resulting in the breakdown of UDP, uridine (5'-)diphosphate. (Gene Ontology, GO_0006256)
olfactory bulb interneuron development: ATF5, ROBO2, SALL3, WNT5A
  The process whose specific outcome is the progression of an interneuron residing in the olfactory bulb, from its initial commitment, to the fully functional differentiated cell. (Gene Ontology, GO_0021891)
cellular lactam metabolic process: DPEP1, GHR, MME, STAT5A, STAT5B
  The chemical reactions and pathways involving lactams, any cyclic amides of amino carboxylic acids, having a 1-azacycloalkan-2-one structure, or analogues having unsaturation or heteroatoms replacing one or more carbon atoms of the ring. (Gene Ontology, GO_0072338)
microglia development: ITGAM, TSPAN2
  The process aimed at the progression of a microglial cell over time, from initial commitment of the cell to a specific fate, to the fully functional differentiated cell. (Gene Ontology, GO_0014005)
descending thin limb development: AQP1
  The process whose specific outcome is the progression of the descending thin limb over time, from its formation to the mature structure. The descending thin limb is a part of the loop of Henle situated just after the proximal straight tubule (S3). It extends to the tip of the loop of Henle. (Gene Ontology, GO_0072022)
carnosine metabolic process: CARNS1
  The chemical reactions and pathways involving the dipeptide beta-alanyl-L-histidine (carnosine). (Gene Ontology, GO_0035498)
metanephric descending thin limb development: AQP1
  The process whose specific outcome is the progression of the metanephric descending thin limb over time, from its formation to the mature structure. The metanephric descending thin limb is a part of the metanephric loop of Henle situated just after the proximal straight tubule (S3). It extends to the tip of the metanephric loop of Henle. (Gene Ontology, GO_0072220)
coronary vasculature development: GPC3, VEGFB
  The process whose specific outcome is the progression of the blood vessels of the heart over time, from its formation to the mature structure. (Gene Ontology, GO_0060976)
connecting tubule development: CALB1
  The process whose specific outcome is the progression of the connecting tubule over time, from its formation to the mature structure. The connecting tubule is a tubular segment of the nephron; it connects the distal convoluted tubule to the collecting duct. (Gene Ontology, GO_0072027)
melatonin metabolic process: AANAT, ASMT
  The chemical reactions and pathways involving melatonin (N-acetyl-5-methoxytryptamine). (Gene Ontology, GO_0030186)
dna protection: GLRX2, NUDT1
  Any process in which DNA is protected from damage by, for example, oxidative stress. (Gene Ontology, GO_0042262)
glomerular mesangial cell development: ACTA2, FOXC2, NOTCH1, PDGFB
  The process whose specific outcome is the progression of a glomerular mesangial cell in the kidney over time, from its formation to the mature structure. (Gene Ontology, GO_0072144)
detection of tumor cell: CRTAM
  The series of events in which a stimulus from a tumor cell is received and converted into a molecular signal. (Gene Ontology, GO_0002355)
cochlear nucleus development: BCL2, SCRIB, SEC24B, SLC4A7
  The process whose specific outcome is the progression of the cochlear nucleus over time, from its formation to the mature structure. (Gene Ontology, GO_0021747)
sinoatrial node development: TBX18
  The process whose specific outcome is the progression of the sinoatrial (SA) node over time, from its formation to the mature structure. The SA node is part of the cardiac conduction system that controls the timing of heart muscle contraction. It relays electrical signals to the AV node. (Gene Ontology, GO_0003163)
harderian gland development: FGF10, RARG
  The process whose specific outcome is the progression of the Harderian gland over time, from its formation to the mature structure. The Harderian gland is an anterior orbital structure usually associated with the nictitating membrane, and produces and secretes a variety of substances to the eye, depending upon the species. (Gene Ontology, GO_0070384)
metanephric cortex development: PKD2
  The process whose specific outcome is the progression of the metanephric cortex over time, from its formation to the mature structure. The metanephric cortex is the outer region of the metanephros. (Gene Ontology, GO_0072214)
indole metabolic process: SLC34A1
  The chemical reactions and pathways involving indole (2,3-benzopyrrole), the basis of many biologically active substances (e.g. serotonin, tryptophan). (Gene Ontology, GO_0042431)

Collection: GO Biological Process Annotations 2015
